GO term: mRNA 5'-triphosphate monophosphatase activity
Species: Schizosaccharomyces pombe
Database: Gene Ontology annotations
Description: A 5'-end triphospho-[mRNA] + H2O = a 5'-end diphospho-[mRNA] + H+ + phosphate.
Identifier: GO:0140818
Synonyms: mRNA 5'-phosphatase activity
Parent terms: is a polynucleotide 5'-phosphatase activity; is a pyrophosphatase activity; is a catalytic activity, acting on RNA
Aspect: molecular function
Evidence codes: IDA direct assay; IEA electronic annotation

Genes annotated directly (1):
- pct1 (RNA 5'-triphosphatase): enables, IDA PMID:11139608; IDA (part of 7-methylguanosine mRNA capping) PMID:12455993; IEA
